Organism: Homo sapiens
Source: Harmonizome dataset CCLE Cell Line Gene Mutation Profiles
Set type: cell line
Association: gene-cell line associations by mutation of gene in cell line
Measurement: gene mutation by hybrid capture sequencing

Genes (289):
LDLR HAPLN1 EXT1 SPEN BICRA SHH NONO OR2L13 CCNT1 STK16 RPN1 AKAP6 MAP3K6 BMF CDK10 NCAM1 CD44 TLE1 GRIA3 MAP2K3 BAG6 CARD14 LRP2 ASPSCR1 RAD50
AKAP12 BRDT MAF KMT2C ACVR1C ARHGAP29 PTK6 PGGT1B ARHGEF10 STIL WDHD1 RECQL4 CEP43 WNK1 PAK5 ALK MAPKAPK3 TGFB2 CCR6 VPS13B MEN1 ADAM10 MARK2 CYSLTR2 PMS1
ADAM12 MAST1 AKT3 PBK ZNF608 TRPM6 MAP4K4 RHPN2 ETV1 LIFR MST1R AFF4 ZAP70 CAMK1 ABI1 ACVR1B TRAF6 BCR ABCC3 COQ8A PDK1 CHEK1 RPL22 GTSE1 RARA
PALB2 LCK PGR TSC2 MYO3B CNTRL CFI URB2 CDK13 ZBTB16 MSI2 MAPKBP1 RAB15 NIPBL FOXP1 FCRL4 RPS6KA5 KNL1 NAV3 PTK2B GATA1 AXL POU5F1B FGFR3 KSR2
EDN1 MLLT3 RAC1 JARID2 PIKFYVE PLAT PAX3 CDC42BPB DST ZMYM2 CYP17A1 ITPR2 FANCI FLI1 HIF1A ROBO1 MSH3 PIP4K2A ALDH7A1 VEGFC NFATC1 OXSR1 NEK3 FGR ZNF331
AURKC GLI2 RPS6KL1 ESR1 IRF4 MARK1 KDM5A MCL1 ADGRB3 MAML3 CIC POU2AF1 RAG1 DDX6 SMURF2 DAB1 FSCB UBE2O MAMDC4 MTUS2 TTL TTN CASP10 HERC2 ADAM17
DRD2 PNCK CSF1R DNMT1 N4BP2 CUBN STK10 SPEG SCARA5 NR1H3 NLRP3 MAP3K14 LIMK2 GUCY2C ACACA NUP214 ATRX MAST3 ADAM28 XPO4 DAPK3 PAPPA CCNB1IP1 RBM15 ROBO2
DNAH8 TSSK6 HSF1 PRKDC TNF SRPK2 MLLT6 ALPK1 IKBKE RASGRF1 HIPK1 ELAVL1 GRIK1 DPYD NCOA4 AFDN CIT TTBK2 ACOXL BMPR1A PDGFRA MAX RAPGEF2 SLC6A8 PPP3CA
TERT MYH11 IKZF1 MAML2 FUS SIRT1 CARD9 MYD88 TOP2A MDM2 MTOR ARHGDIB MYH1 NR1H2 NR3C1 NOTCH1 ABCC4 PTEN IGF1R BCL2L11 CLTCL1 SYK KLK7 STK25 DNMT3B
MARK4 TLX3 AAK1 FANCA KAT6B FN1 ING1 BRCA2 TNRC6B PAX7 MAST4 NUDT10 MLKL CDH11 OMD NTRK3 TAF1L ARID1A MAP2K1 CHD1 UBE3B EPHB6 PMS2 EWSR1 PPM1E
LRP1 DYRK1A MAGEB16 MEF2A EPHA6 PREX2 PLCG2 SACS ABL2 PRKCA PIK3R1 KTN1 IL1RAP LRP6 EPO MN1 RUNX1T1 MAP3K1 TMPRSS2 EHBP1 TLX1 PLAG1 OSR1 CXCL12 MLH1
MMP20 SNAPC5 WNK4 MYLK PIK3C2G DIP2C HNF1A MAST2 EIF2AK4 YES1 CASK E2F1 ILK RYK

Gene list: REH
Human B cell precursor leukemia established from the peripheral blood of a 15-year-old North African girl with acute lymphoblastic leukaemia, ALL at first relapse, in 1973. (BRENDA Tissue and Enzyme Source Ontology, BTO_0001163)
